# hematologic cancer

Organism: Danio rerio
Source: Alliance of Genome Resources disease annotations
Further genes annotated only to more specific terms: 585
Evidence codes: IEA electronic annotation

An organ system cancer located in the hematological system that is characterized by uncontrolled cellular proliferation in blood, bone marrow and lymph nodes.

Associated genes (20):
- cux2a (cut like homeobox 2a): implicated via orthology, IEA based on ct (Dme)
- cux2b (cut like homeobox 2b): implicated via orthology, IEA based on ct (Dme)
- dla (deltaA): implicated via orthology, IEA based on Delta (Dme)
- dlb (deltaB): implicated via orthology, IEA based on Delta (Dme)
- dlc (deltaC): implicated via orthology, IEA based on Delta (Dme)
- dld (deltaD): implicated via orthology, IEA based on Delta (Dme)
- dll4 (delta like canonical Notch ligand 4): implicated via orthology, IEA based on Delta (Dme)
- jak1 (Janus kinase 1): implicated via orthology, IEA based on hop (Dme)
- jak2a (Janus kinase 2a): implicated via orthology, IEA based on hop (Dme)
- jak2b (Janus kinase 2b): implicated via orthology, IEA based on hop (Dme)
- pias1b (protein inhibitor of activated STAT, 1b): implicated via orthology, IEA based on Su(var)2-10 (Dme)
- pias2 (protein inhibitor of activated STAT, 2): implicated via orthology, IEA based on Su(var)2-10 (Dme)
- pias4a (protein inhibitor of activated STAT, 4a): implicated via orthology, IEA based on Su(var)2-10 (Dme)
- sae1 (SUMO1 activating enzyme subunit 1): implicated via orthology, IEA based on Aos1 (Dme)
- slc19a1 (solute carrier family 19 member 1): implicated via orthology, IEA based on SLC19A1 (Hsa)
- tp53 (tumor protein p53): implicated via orthology, IEA based on TP53 (Hsa)
- tyk2 (tyrosine kinase 2): implicated via orthology, IEA based on hop (Dme)
- uba2 (ubiquitin-like modifier activating enzyme 2): implicated via orthology, IEA based on Uba2 (Dme)
- ube2ia (ubiquitin-conjugating enzyme E2Ia): implicated via orthology, IEA based on lwr (Dme)
- ube2ib (ubiquitin-conjugating enzyme E2Ib): implicated via orthology, IEA based on lwr (Dme)

Identifier: DOID:2531
Synonyms: blood cancer; hematological malignancies; hematological malignancy; hematological tumors; hematologic malignancies; hematologic malignancy
Parent terms: is a organ system cancer; is a Hematologic Neoplasms
Child terms with annotated genes: lymphoma (366); leukemia (422); bone marrow cancer (291); central nervous system hematologic cancer (4); myeloid sarcoma (4)
